# EGR3 (early growth response 3)

Organism: Homo sapiens
Source: ChEA3 tissue library, skin
Content: genes co-expressed with the factor in samples of this tissue

Co-expressed genes (300):
TET3 BCL11B GRHL2 NECTIN4 GATA3 MAFB KLK1 NMNAT3 TPRG1 HIPK1 PDCD4 BPIFC MPP7 GATM ETV3 AADACL2 ITM2B BCL6 NCCRP1 GRIP1 LGALSL ID4 BARX2 ABLIM1 MAF
OTUD7A ENDOU RP11-452N17.1 SLC15A1 AC025335.1 PIK3C2B RMND5A HLF KLF5 GSDMA PERP ZNF273 OTUD1 DLG2 LRATD1 GLTP FGFR2 HAL ARHGEF35 NEBL DAPL1 SLC28A3 KMT2E CLDN8 PLA2G4D
P2RY1 CLEC2A CLINT1 VPS36 CD1A BMP7 NIPAL1 H3-3A FOXQ1 LCE5A PHYHIPL HOPX GCH1 BTC TNFRSF19 KRT77 IL20RA FAM135A PCMTD1 TIAM1 TUFT1 AFTPH EMP2 AFF1 RNF149
MUC15 SH3RF2 PPP4R3A CTNNBIP1 TMPRSS11GP AXIN2 ATP6V1C2 BCL11A RP11-35D5.4 MFSD6 LRRC1 NFIB EGR2 PLEKHA1 CD9 PDZD2 ANO1 FBXW7 UNC93A AQP3 SIAH1 BTBD16 SH3BP2 DLX5 CPEB2
CCDC152 GAN PROM2 TFAP2C GPBP1L1 NPY1R ELOVL4 WNT16 PPP1R14C PPM1L YPEL2 NAB1 LRIT2 PLEKHF2 CHP2 CPEB3 SH3D19 RP11-569G9.7 KLF11 KLRF2 RORA KLF8 DSG1 CLCN3 GNAI1
MAP4K5 PANK1 PCDHB4 YTHDC1 RAB3D TTC22 CLPX SACK1C CLEC5A ELOVL7 RAB14 ARAP2 NMU CD1E HECA CH507-9B2.9 DOCK9 TRA2A MAL2 CCDC6 GIPC2 ELMOD1 XCR1 CYP26B1 CLIP1
C5orf46 KIF21A RAB6A MPZL3 SLC19A2 NPNT IQANK1 DEFB1 MBTD1 EPPK1 KLF3 L3MBTL4 P2RY14 N4BP2L1 MRTFB CA13 PARD6G MAP3K1 NAP1L2 WFDC5 DAAM1 XG FZD10 ZBTB43 RAB1A
TANC1 RTN1 GLCCI1 REEP1 TOB2 XK ANKRD46 AUTS2 EGLN1 ADTRP SERPINB13 USP6 SPRY1 UBE4B RERGL ZNF711 ANGPTL5 IL1R2 MRFAP1L1 LONRF1 ANKRD22 PTGER3 CDX4 FOSL2 OR7E28P
SORD MYO6 LRRC8B CTD-2287O16.1 RETREG1 ZC2HC1A ITPRID2 NDFIP2 TMEM9B KDM2B WIF1 DLG5 C11orf71 SLC49A4 MKRN1 PPP1R2 ABI1 CSTA PRRG4 KL SMARCA2 SLC39A2 LSM14A BRWD3 ZBTB7C
NPTN ARL5A PCDHB14 CYP4X1 GTF2IP1 CAPZA3 ITM2A IRF2BP2 SRSF2 HOMER2 SPAG16 ARHGEF26 SLC22A3 MYRFL IL22RA2 PCF11 DBX2 ISOC1 UNC5CL CSF2RB TSPAN13 EGLN3 H3-3B PRDM1 TTC39B
GJA1 ZNF750 TUSC1 PPM1B CDC37L1 ALG13 RAB11A NFIA STK24 MYB SLC22A5 SHTN1 ARGLU1 JMY POLR2M REST RP11-511I11.1 APCDD1 SLAIN2 FAM13C ZNRF2 SULT1E1 CCL14 MYLK4 ZFAND6
NHLH2 LDLRAD3 ESYT3 PCYT1A ZBTB18 C1orf210 CNTNAP3B TNFRSF13C CREBBP HYCC2 RAB11FIP1 OARD1 RIOX2 RAB10 CCL27 GABARAPL2 PCDHB10 IL33 SLC44A5 SDR16C5 AC005351.1 FEM1B NHSL1 VANGL2 TULP4
